Organism: Macaca mulatta
Source: Gene Ontology annotations
Aspect: cellular component
Evidence codes: IBA biological aspect of ancestor; IEA electronic annotation

Genes annotated directly (1):
- NLGN2 (neuroligin 2): is active in, IEA

Genes annotated directly: is active in, IBA; IEA (5):
- GLRA1 (glycine receptor alpha 1)
- GLRA2 (glycine receptor alpha 2)
- GLRA3 (glycine receptor alpha 3)
- GLRA4 (glycine receptor alpha 4)
- GLRB (glycine receptor beta)

GO term: glycinergic synapse
A synapse that uses glycine as a neurotransmitter.
Identifier: GO:0098690
Parent terms: is a synapse
